pyrimidine-containing compound salvage
Saccharomyces cerevisiae S288C, Gene Ontology annotations

Any process that generates a pyrimidine-containing compound, a nucleobase, nucleoside, nucleotide or nucleic acid that contains a pyrimidine base, from derivatives of them without de novo synthesis.

Identifier: GO:0008655
Parent terms: is a metabolic compound salvage; is a pyrimidine-containing compound biosynthetic process
Child terms with annotated genes: pyrimidine nucleotide salvage (8); thiamine salvage (1); pyrimidine nucleoside salvage (3)
Aspect: biological process
Evidence codes: IBA biological aspect of ancestor; IDA direct assay; IEA electronic annotation; IMP mutant phenotype

Genes annotated directly (5):
- URH1 (trifunctional uridine nucleosidase/nicotinamide riboside hydrolase/nicotinic acid riboside hydrolase): involved in, IMP PMID:11872485
- FUR1 (uracil phosphoribosyltransferase): involved in, IDA PMID:2189783; IEA
- CDD1 (cytidine deaminase): involved in, IDA PMID:10501935
- URK1 (uridine kinase URK1): involved in, IMP PMID:11872485; IBA; IEA
- FCY1 (cytosine deaminase): involved in, IMP PMID:9000374; IBA

Further genes annotated to more specific terms (4):
DAS2 THI80 URA6 YNK1
